Disease: chordoma
Species: Homo sapiens
Database: GenCC gene-disease validity submissions
Identifier: MONDO:0008978

Genes (1):
- TBXT (T-box transcription factor T): strong (autosomal dominant, Genomics England PanelApp) PMID:19801981 PMID:23064415
